Organism: Homo sapiens
Source: Harmonizome dataset HMDB Metabolites of Enzymes
Set type: metabolite
Association: protein-metabolite associations by manual literature curation
Measurement: association by literature curation

Genes (77):
- BDH1 (3-hydroxybutyrate dehydrogenase 1)
- LPCAT2 (lysophosphatidylcholine acyltransferase 2)
- PLA2G12B (phospholipase A2 group XIIB)
- PLTP (phospholipid transfer protein)
- PCYT1B (phosphate cytidylyltransferase 1B, choline)
- PLD2 (phospholipase D2)
- APOA5 (apolipoprotein A5)
- PLD3 (phospholipase D family member 3)
- PEMT (phosphatidylethanolamine N-methyltransferase)
- PLA2G2F (phospholipase A2 group IIF)
- PITPNM2 (phosphatidylinositol transfer protein membrane associated 2)
- PLSCR1 (phospholipid scramblase 1)
- PTDSS1 (phosphatidylserine synthase 1)
- SCGB1A1 (secretoglobin family 1A member 1)
- PLA2G2A (phospholipase A2 group IIA)
- ATP11B (ATPase phospholipid transporting 11B (putative))
- PEBP4 (phosphatidylethanolamine binding protein 4)
- PITPNM3 (PITPNM family member 3)
- PEBP1 (phosphatidylethanolamine binding protein 1)
- ATP8B2 (ATPase phospholipid transporting 8B2)
- LPCAT3 (lysophosphatidylcholine acyltransferase 3)
- PITPNB (phosphatidylinositol transfer protein beta)
- CHKA (choline kinase alpha)
- PLA2G4D (phospholipase A2 group IVD)
- PLSCR3 (phospholipid scramblase 3)
- PLCD3 (phospholipase C delta 3)
- ATP8A1 (ATPase phospholipid transporting 8A1)
- PLA2G4E (phospholipase A2 group IVE)
- PITPNA (phosphatidylinositol transfer protein alpha)
- PLSCR2 (phospholipid scramblase 2)
- CEPT1 (choline/ethanolamine phosphotransferase 1)
- PLD6 (phospholipase D family member 6)
- SGMS1 (sphingomyelin synthase 1)
- LRAT (lecithin retinol acyltransferase)
- PLA2G4A (phospholipase A2 group IVA)
- LPCAT1 (lysophosphatidylcholine acyltransferase 1)
- PLA2G2D (phospholipase A2 group IID)
- LCAT (lecithin-cholesterol acyltransferase)
- ATP11A (ATPase phospholipid transporting 11A)
- ATP8B4 (ATPase phospholipid transporting 8B4 (putative))
- ATP11C (ATPase phospholipid transporting 11C (ATP11C blood group))
- PLSCR5 (phospholipid scramblase family member 5)
- PNPLA6 (patatin like domain 6, lysophospholipase)
- PLA2G3 (phospholipase A2 group III)
- PLA2G1B (phospholipase A2 group IB)
- PLA2G2E (phospholipase A2 group IIE)
- CHPT1 (choline phosphotransferase 1)
- PLA2G15 (phospholipase A2 group XV)
- ATP9A (ATPase phospholipid transporting 9A)
- ATP10D (ATPase phospholipid transporting 10D (putative))
- PLB1 (phospholipase B1)
- PCYT1A (phosphate cytidylyltransferase 1A, choline)
- LYPLA1 (lysophospholipase 1)
- ATP8A2 (ATPase phospholipid transporting 8A2)
- PLA2G2C (phospholipase A2 group IIC)
- PLD1 (phospholipase D1)
- MOGAT2 (monoacylglycerol O-acyltransferase 2)
- PLD4 (phospholipase D family member 4)
- PLA2G12A (phospholipase A2 group XIIA)
- PLA2G6 (phospholipase A2 group VI)
- ATP10B (ATPase phospholipid transporting 10B (putative))
- CLC (Charcot-Leyden crystal galectin)
- ABCB4 (ATP binding cassette subfamily B member 4)
- PLA2G5 (phospholipase A2 group V)
- PCTP (phosphatidylcholine transfer protein)
- PLA2G10 (phospholipase A2 group X)
- ATP8B3 (ATPase phospholipid transporting 8B3)
- LYPLA2 (lysophospholipase 2)
- PLA2G4C (phospholipase A2 group IVC)
- ARFGAP1 (ARF GTPase activating protein 1)
- PLA2G4B (phospholipase A2 group IVB)
- ATP8B1 (ATPase phospholipid transporting 8B1)
- SGMS2 (sphingomyelin synthase 2)
- PLA2G4F (phospholipase A2 group IVF)
- PITPNM1 (phosphatidylinositol transfer protein membrane associated 1)
- ATP10A (ATPase phospholipid transporting 10A (putative))
- PLSCR4 (phospholipid scramblase 4)

Gene set: PC(16:1(9Z)/24:0)
Link: http://www.hmdb.ca/metabolites/HMDB08025
